# ecdysone biosynthetic process (GO:0006697)

Organism: Drosophila melanogaster
Source: FlyEnrichr library GO Biological Process GeneRIF
Set type: genes linked to the term through PubMed papers that mention both

Genes (11):
- chinmo (Chronologically inappropriate morphogenesis)
- DopEcR (Dopamine/Ecdysteroid receptor)
- EcR (Ecdysone receptor)
- Eip74EF (Ecdysone-induced protein 74EF)
- ftz-f1 (ftz transcription factor 1)
- Gclc (Glutamate-cysteine ligase catalytic subunit)
- Imp (IGF-II mRNA-binding protein)
- mir-125 (mir-125 stem loop)
- N (Notch)
- Sgs3 (Salivary gland secretion 3)
- Syp (Syncrip)
